Organism: Mus musculus
Source: miEAA, miRPathDB GO Cellular component mature

microRNAs (1):
mmu-miR-3964

microRNA set: Schaffer collateral - CA1 synapse
